Organism: Homo sapiens
Source: miEAA, NPInter precursor

microRNAs (2):
- hsa-mir-122
- hsa-mir-1260b

microRNA set: SLC7A1
